Relations of Homo sapiens CCNO in curated interaction databases, through Pathway Commons

CCNO interacts with APPBP2 (BioGRID) [PMID 33961781]; ARPC5 (HPRD) [PMID 15231747]; ATF2 (BIND) [PMID 15546613]; CDC6 (BIND) [PMID 16109380]; CDK1 (BioGRID) [PMID 33961781]; CDK2 (BioGRID) [PMID 33961781]; CDK3 (BioGRID) [PMID 33961781]; CDK5 (BioGRID) [PMID 33961781]; CDK7 (BioGRID) [PMID 33961781]; CDKN1A (BioGRID) [PMID 23443559, 33961781]; CDKN1B (BioGRID) [PMID 33961781]; CIAO3 (BioGRID) [PMID 33961781]; CKS1B (BioGRID) [PMID 33961781]; CKS2 (BioGRID) [PMID 33961781]; COMT (HPRD) [PMID 15231747]; CSNK2A1 (BIND) [PMID 15893730]; CSNK2B (BIND) [PMID 15893730]; CTDP1 (BIND) [PMID 15893730]; DCP2 (HPRD) [PMID 14527413]; DR1 (BIND) [PMID 15893730]; DRAP1 (BIND) [PMID 15893730]; DXO (HPRD) [PMID 15231747]; E2F1 (BIND) [PMID 15706352]; E2F2 (BIND) [PMID 15706352]; E2F3 (BIND) [PMID 15706352].
CCNO interacts with E2F4 (BIND) [PMID 11799067, 15525513, 15706352, 15782160]; EEF1A1 (HPRD) [PMID 15231747]; EIF3L (HPRD) [PMID 15231747]; EIF5A (HPRD) [PMID 15231747]; EIF6 (HPRD) [PMID 15231747]; ERCC3 (BIND) [PMID 15893730]; EXOSC10 (HPRD) [PMID 15231747]; EXOSC2 (HPRD) [PMID 14527413]; EXOSC4 (HPRD) [PMID 14527413]; EXOSC8 (HPRD) [PMID 15231747]; FOXM1 (BIND) [PMID 15654331]; FOXN3 (BioGRID) [PMID 33961781]; GTF2F1 (BIND) [PMID 15893730]; HSPB1 (IntAct/BioGRID) [PMID 25277244]; ITSN1 (IntAct/BioGRID) [PMID 18654987]; JUN (BIND) [PMID 15546613]; KDM5A (BIND) [PMID 15949438]; LSM3 (HPRD) [PMID 15231747]; MCM5 (BIND) [PMID 16109380]; MED23 (BIND) [PMID 15893730]; MNAT1 (BioGRID) [PMID 33961781]; MYC (BIND) [PMID 15944709]; NBR1 (BioGRID) [PMID 33961781]; ORC1 (BIND) [PMID 16109380]; ORC2 (BIND) [PMID 16109380].
CCNO interacts with ORC4 (BIND) [PMID 16109380]; PARN (HPRD) [PMID 14527413]; PCNA (DIP/BioGRID/HPRD) [PMID 10393198, 12171929]; PDP1 (HPRD) [PMID 14527413]; POLR2A (BIND) [PMID 15899964]; POLR2D (BIND) [PMID 15893730]; PRRC2B (BioGRID) [PMID 33961781]; PSMA3 (HPRD) [PMID 15231747]; RB1 (BIND) [PMID 15949438]; RBL2 (BIND) [PMID 15525513, 15949438]; RHOBTB1 (BIND) [PMID 15949438]; RPA2 (DIP/HPRD) [PMID 10393198, 11081631]; SATB1 (BioGRID) [PMID 33961781]; SKP2 (BioGRID) [PMID 33961781]; STAT5A (BIND) [PMID 15735688]; SUB1 (BIND) [PMID 15893730]; SUFU (BioGRID) [PMID 33961781]; TAF1 (BIND) [PMID 15899964]; TARDBP (HPRD) [PMID 15231747]; TBP (BIND) [PMID 15893730]; TIPARP (HPRD) [PMID 15231747]; TLE5 (IntAct/BioGRID) [PMID 32296183, 33961781]; TOLLIP (HPRD) [PMID 15231747]; UPF1 (HPRD) [PMID 14527413]; UPF2 (HPRD) [PMID 14527413, 15231747].
CCNO interacts with UPF3B (HPRD) [PMID 14527413]; USP47 (BioGRID) [PMID 33961781]; VAV2 (IntAct/BioGRID) [PMID 18654987]; XRCC1 (IntAct) [PMID 18971944].